Curated Gene Ontology annotations of one organism
Evidence codes: IDA direct assay; IPI physical interaction; ISS sequence or structural similarity

vacuole (cellular component, GO:0005773)
- MUCUNAIN (Cysteine proteinase mucunain): located in, ISS

cysteine-type peptidase activity (molecular function, GO:0008234)
- MUCUNAIN: enables, IDA PMID:18434511

proteinase activated receptor binding (molecular function, GO:0031871)
- MUCUNAIN: enables, IPI with UniProtKB:P55085 PMID:18434511; enables, IPI with UniProtKB:Q96RI0 PMID:18434511

Organism: Mucuna pruriens
